Transcription factor: SALL4 (spalt like transcription factor 4)
Species: Homo sapiens
Database: ChEA3 tissue library, cervix
Content: genes co-expressed with the factor in samples of this tissue

Co-expressed genes (300):
RBM28, ABI2, SUGP2, SLC22A5, RPL32P3, ZNF445, DRC2, NSUN5P1, PSMG4, MAP3K12, PPARGC1B, PLCD4, CBX5, LINC02693, RP11-546B8.6, SLC2A11, MSH5, ZNF589, ZNF602P, ZNF544, CELF1, WDR59, AOC2, FARP1, MRPS25,
CYB5R5, ZNF791, GP1BA, ZNF621, TTF2, OTUD3, SORBS2, PHYKPL, SLC16A4, SETD5, LOC102724594, RABL2A, TRIM66, UBE2G2, VPS4A, NEU3, CEP68, NUDT13, WASH5P, TTL, METTL22, ZNF789, AKR1B15, TRIM52, LHX4,
EFHC1, IGF2BP1, COG8, ASIC1, RABL2B, RP11-619A10.1, PABPC1L, PRPF38B, SEC31B, AHSA2P, SCO1, PTCD2, XPO5, LETMD1, TTLL3, DDX39B, PRDM15, SLC7A6, MDM4, GUCY2EP, OGG1, TTLL4, PRR3, ZNF655, DNHD1,
GOLGA2P5, RFT1, PDP2, PTCD3, HOXC8, ANKRD29, INTS3, NR2C2, ZNF852, EME1, TBC1D8, ARL17A, RAD54L, SPRYD4, BRD9, MAPT, RBM12B, CLK3, TAMM41, MAP3K14, TRIM45, AGO1, ALDH1L2, GBA1LP, HEMK1,
MAPKAPK5, AC024560.3, VHL, PDE10A, MCTP1, CSTL1, ADAT2, ZBTB40, RRP8, ZNF814, DDX11L16, RBSN, TMEM63A, PRKX, WASH2P, TIGD1, LRPPRC, METTL3, ZC3H11D, GAGE13, RP11-29B11.5, MTFR1L, MAT2A, IGSF23, STK33,
S100PBP, NOM1, DELE1, TTC34, ALG9, SIK2, DNAJB7, ZNF7, RTL10, APOL4, DIDO1, ZBTB5, COG1, UPF3A, ENOSF1, SS18L1, ARGFXP2, USP32P2, FBXL2, FNBP4, MTCYBP3, POLL, LY6G5B, CLUHP3, MRNIP,
ALDH7A1, RBM5, NKTR, VEGFA, TSEN2, RPS6KL1, TMEM120B, TRAPPC3L, CLTCL1, PFN1P2, PTPRM, ARX, AL354822.1, GOLGA6L9, SEC61A2, OLFM2, RP11-163E9.1, LRRC37A2, RP11-77B22.1, IRGQ, TOP3A, POTEF, POLR1A, HSPA8P3, TCERG1,
EPM2AIP1, FANCD2, B3GALNT2, SCAI, GNAL, ZNF767P, KSR1, ZNF507, CTD-2010I16.1, STAG3L2, DDX17, ZNF37BP, SMYD4, MTCO3P42, ERVW-1, TUT4, MRRF, TRAF5, CCT6A3P, XBP1P1, FLVCR1, HSPA4L, CCDC57, EXOG, TCEA1P4,
MKRN2OS, ORC2, ZNF587B, SLC9A5, AC009060.1, ZNF623, TUBG1P, POLG2, ATG16L2, SPECC1, GADL1, ZNF587, ZBTB37, FBXO43, KIAA1958, ZSCAN9, NUP210, RBM33, AC012513.4, URB2, CEP95, AC024937.6, SLC27A1, HNRNPU, CEACAM19,
HIF1AN, AC109486.1, NEK9, ZNF562, CCDC169, LUC7L3, RP11-562I5.1, ELMOD3, RGPD8, PLCXD1, POFUT3, KATNAL2, ZNF37A, SLC22A23, MPHOSPH9, ACAD10, LBHD1, CDK5RAP3, RPUSD3, UBE2V2P4, MBTD1, TMC2, PURB, DDX42, TUBB4BP2,
RBM15, PATE4, COL9A3, ZYG11A, SKIDA1, ZNF496, FAM86C2P, LTO1, LA16C-431H6.6, MTRFR, IL17RB, FAM227A, HIP1, TRMT10B, AMT, ATG12P2, SH2D7, GSTZ1, GGCX, SLC11A2, SRSF2, ADGRL1, RP5-1065J22.4, E2F2, ATAD5,
MTCL1, ZNF714, AQP6, RP11-266L9.3, ZPBP2, STAG3L3, AMER1, OSBPL10, USP49, VPS33B, ZKSCAN1, AVL9, NRDE2, CENATAC, LUC7L, TLL1, SLC29A2, ZFC3H1, VPS53, STK36, CHDH, PSMD10P1, B4GALNT2, RP11-562A8.1, RGPD6
